isocitrate dehydrogenase (NAD+) activity
Canis lupus familiaris, Gene Ontology annotations

Catalysis of the reaction: isocitrate + NAD+ = 2-oxoglutarate + CO2 + NADH.

Identifier: GO:0004449
Synonyms: isocitrate dehydrogenase (NAD) activity; isocitrate:NAD+ oxidoreductase (decarboxylating); NAD dependent isocitrate dehydrogenase activity; NAD isocitrate dehydrogenase activity; NAD isocitric dehydrogenase activity; NAD-linked isocitrate dehydrogenase activity
Parent terms: is a isocitrate dehydrogenase [NAD(P)+] activity
Aspect: molecular function
Evidence codes: IBA biological aspect of ancestor; IEA electronic annotation; ISS sequence or structural similarity

Genes annotated directly (1):
- IDH3A (isocitrate dehydrogenase (NAD(+)) 3 catalytic subunit alpha): enables, IEA; IBA; ISS
